# Human granulocytic ehrlichiosis

Organism: Homo sapiens
Source: Enrichr library Rare Diseases GeneRIF ARCHS4 Predictions
Set type: genes associated with a disease
Resource: https://www.ncbi.nlm.nih.gov/gene/about-generif

Genes (200):
ABTB1, ACSL1, ADA2, ADAM8, ADCY7, ADGRE2, ADGRE5, ADORA2A, ALOX5, AMPD3, AOAH, AP5B1, APOBR, AQP9, ARAP1, ARHGAP25, ARHGAP27, ARHGAP30, ARHGAP4, ARHGAP45, ARHGEF2, ARRB2, BCL3, C3AR1, C5AR1,
CCR1, CCR5, CCRL2, CD14, CD300LB, CD4, CD53, CD68, CEBPB, CFP, CHST11, CHST15, CLEC4E, CORO1A, COTL1, CSF1R, CSF2RB, CTSS, CTSZ, CXCL3, CYTH1, CYTH4, DHX58, DOCK2, DOK3,
DPEP2, EFHD2, EHBP1L1, EHD1, ELF4, ELL, EMILIN2, EVI2B, FCER1G, FCGRT, FERMT3, FGR, FMNL1, FPR1, GBP2, GMIP, GNAI2, GPR84, GPSM3, GRAMD1A, GRK2, GRN, HCK, HCLS1, HELZ2,
HK3, HLA-A, HLA-B, HLA-E, ICAM1, IFI30, IFNGR2, IL10RA, IL17RA, IL6R, IRF1, IRF5, ITGAM, ITGAX, LAPTM5, LCP1, LCP2, LGALS9, LILRA1, LILRA6, LILRB1, LILRB2, LILRB3, LILRB4, LITAF,
LRRC25, LSP1, LYN, MAN2B1, MAP2K3, MAPKAPK2, MGAT1, MPEG1, MX2, MYD88, MYO1F, MYO1G, MYO9B, NADK, NCF1, NCF1B, NCF1C, NCF2, NCF4, NCKAP1L, NFAM1, NFKB1, NFKB2, NINJ1, NLRC4,
NOD2, NPL, OGFR, OSCAR, PARVG, PFKFB3, PIK3AP1, PIK3R5, PILRA, PLAUR, PLBD1, PLCB2, PLEKHO1, PLEKHO2, PPM1M, PPP1R18, PRKCD, PSAP, PTAFR, PTPN6, RASSF5, RELB, RELT, RHOG, RIN3,
RNF19B, RPS6KA1, SAMHD1, SBNO2, SECTM1, SH3BP1, SHKBP1, SIGLEC1, SIGLEC5, SIGLEC9, SIPA1, SIRPA, SIRPB1, SLC15A3, SLC2A6, SLC43A2, SMAP2, SPI1, SQOR, STAT6, STK40, STX11, STXBP2, TAP1, TBXAS1,
TCIRG1, TGFB1, THEMIS2, TICAM1, TLR2, TLR4, TLR8, TMEM127, TNFAIP2, TNFRSF14, TNFRSF1B, TNFSF13, TNIP1, TOM1, TRAF1, TRIM25, TYMP, TYROBP, UNC93B1, VASP, VAV1, VSIR, WAS, WIPF1, ZC3H12A
